# PD092861

Organism: Homo sapiens
Source: Probes & Drugs

Targets (4):
- DRD2 (dopamine receptor D2): biochemical pActivity 7.17
- HTR2A (5-hydroxytryptamine receptor 2A): biochemical pActivity 4.91
- HTR7 (5-hydroxytryptamine receptor 7): biochemical pActivity 6.6; cellular pActivity 8.38
- HTR1A (5-hydroxytryptamine receptor 1A): biochemical pActivity 8.41
